GO term: signaling receptor activator activity
Species: Sus scrofa
Database: Gene Ontology annotations
Description: The function of interacting (directly or indirectly) with receptors such that the proportion of receptors in the active form is increased.
Identifier: GO:0030546
Synonyms: signalling receptor activator activity
Parent terms: is a signaling receptor regulator activity; is a molecular function activator activity
Child terms with annotated genes: transmembrane receptor protein tyrosine kinase activator activity (9); receptor ligand activity (463)
Aspect: molecular function
Further genes annotated only to more specific terms: 465
Evidence codes: IBA biological aspect of ancestor; IEA electronic annotation

Genes annotated directly (4):
- APP (amyloid beta precursor protein): enables, IBA
- ENG (endoglin): enables, IEA
- JAK2 (Janus kinase 2): enables, IEA
- PRKCE (protein kinase C epsilon): enables, IEA
